Organism: Homo sapiens
Source: Harmonizome dataset GeneSigDB Published Gene Signatures
Set type: PubMedID
Association: gene-PubMedID associations by PubMedID of publication reporting gene signature
Measurement: association by data aggregation

Genes (37):
- LMO4 (LIM domain only 4)
- H2BC21 (H2B clustered histone 21)
- KCNK1 (potassium two pore domain channel subfamily K member 1)
- PLAUR (plasminogen activator, urokinase receptor)
- ARAF (A-Raf proto-oncogene, serine/threonine kinase)
- PMAIP1 (phorbol-12-myristate-13-acetate-induced protein 1)
- PIM1 (Pim-1 proto-oncogene, serine/threonine kinase)
- LCN2 (lipocalin 2)
- SDC1 (syndecan 1)
- GOLGA2 (golgin A2)
- SLCO4A1 (solute carrier organic anion transporter family member 4A1)
- PRNP (prion protein (Kanno blood group))
- MMP14 (matrix metallopeptidase 14)
- PTGES (prostaglandin E synthase)
- EPHA2 (EPH receptor A2)
- WFS1 (wolframin ER transmembrane glycoprotein)
- CLDN1 (claudin 1)
- PTP4A1 (protein tyrosine phosphatase 4A1)
- GDI1 (GDP dissociation inhibitor 1)
- UGT1A10 (UDP glucuronosyltransferase family 1 member A10)
- SERPINE2 (serpin family E member 2)
- LAMB3 (laminin subunit beta 3)
- EPS8L1 (EPS8 signaling adaptor L1)
- HPCAL1 (hippocalcin like 1)
- ITGB5 (integrin subunit beta 5)
- TAGLN (transgelin)
- FYN (FYN proto-oncogene, Src family tyrosine kinase)
- NNMT (nicotinamide N-methyltransferase)
- HS3ST1 (heparan sulfate-glucosamine 3-sulfotransferase 1)
- BGN (biglycan)
- PHLDA1 (pleckstrin homology like domain family A member 1)
- PRSS2 (serine protease 2)
- LHFPL2 (LHFPL tetraspan subfamily member 2)
- ADAM8 (ADAM metallopeptidase domain 8)
- GATA3 (GATA binding protein 3)
- INHBA (inhibin subunit beta A)
- PCDH1 (protocadherin 1)

Gene set: 15958547-Table3
Study: PMID:15958547
Link: http://genesigdb.org/genesigdb/signaturedetail.jsp?signatureId=15958547-Table3
